Organism: Mus musculus
Source: MSigDB 2026.2.Mm, Mammalian Phenotype Ontology

Members (5):
Fezf2, Nrp2, Gng8, Vmn2r1, Kirrel3

Set: MP_ABNORMAL_VOMERONASAL_SENSORY_NEURON_MORPHOLOGY
any structural anomaly of chemosensitive cells that innervate the vomernasal organ epithelium and are responsible for receiving and transmitting pheromone signals
Exact source: MP:0011679
